Relations of Homo sapiens HEY1 in MSigDB transcription factor motif sets, through Pathway Commons

HEY1 has its expression controlled by BPTF; CBFA2T2; CBFA2T3; CEBPA; FOXO4; GATA1; GCM1; GTF3A; LEF1; NF1; PAX4; POU3F1; RUNX1; RUNX2; SRY; TEF.